Organism: Homo sapiens
Source: Rat Genome Database disease ontology annotations
Evidence codes: EXP inferred from experiment; IAGP association of genotype and phenotype

Genes annotated directly (1):
- AUH (AU RNA binding methylglutaconyl-CoA hydratase): EXP from CTD; IAGP from ClinVar; IAGP from OMIM; 8 more

Disease: 3-methylglutaconic aciduria type 1
A 3-methylglutaconic aciduria that has material basis in homozygous or compound heterozygous mutation in the AUH gene on chromosome 9q22.31.
Identifier: DOID:0110002
Synonyms: 3-methylglutaconic aciduria type I; 3-methylglutaconyl-CoA hydratase deficiency; 3MG-CoA hydratase deficiency; AUH-RELATED DISORDER; MGA1; MGA type I
Parent terms: is a autosomal recessive disease; is a 3-methylglutaconic aciduria
